GO term: positive regulation of respiratory gaseous exchange
Species: Rattus norvegicus
Database: Gene Ontology annotations
Description: Any process that activates or increases the frequency, rate or extent of respiratory gaseous exchange.
Identifier: GO:1903942
Synonyms: up regulation of respiratory gaseous exchange; up-regulation of respiratory gaseous exchange; upregulation of respiratory gaseous exchange
Parent terms: is a regulation of respiratory gaseous exchange; is a positive regulation of multicellular organismal process
Regulates: positively regulates respiratory gaseous exchange by respiratory system
Aspect: biological process
Evidence codes: IEA electronic annotation; ISO sequence orthology; ISS sequence or structural similarity

Genes annotated directly (4):
- Grp (gastrin releasing peptide): involved in, ISS; ISO
- Grpr (gastrin releasing peptide receptor): involved in, ISS; IEA; ISO
- Nmb (neuromedin B): involved in, ISO
- Nmbr (neuromedin B receptor): involved in, ISS; IEA; ISO
